Gene set: autophagic vacuole fusion
Species: Homo sapiens
Database: Harmonizome dataset GO Biological Process Annotations
Description: The fusion of an autophagic vacuole with a vacuole (yeast) or lysosome (e.g. mammals and insects). In the case of yeast, inner membrane-bounded structures (autophagic bodies) appear in the vacuole. (Gene Ontology, GO_0000046)
Link: http://amigo.geneontology.org/amigo/term/GO:0000046
Set type: biological process
Association: gene-biological process associations from curated gene annotations
Measurement: association by literature curation

Genes (8):
WIPI2, VTI1B, VAMP7, SNAP29, CLN3, VAMP8, STX17, TECPR1
